Organism: Homo sapiens
Source: Harmonizome dataset GO Biological Process Annotations
Set type: biological process
Association: gene-biological process associations from curated gene annotations
Measurement: association by literature curation

Genes (7):
- GPD1L (glycerol-3-phosphate dehydrogenase 1 like)
- CAV3 (caveolin 3)
- SMAD7 (SMAD family member 7)
- GJA5 (gap junction protein alpha 5)
- SCN3B (sodium voltage-gated channel beta subunit 3)
- SCN5A (sodium voltage-gated channel alpha subunit 5)
- GJA1 (gap junction protein alpha 1)

Gene set: regulation of ventricular cardiac muscle cell membrane depolarization
Any process that modulates the establishment or extent of a membrane potential in the depolarizing direction away from the resting potential in a ventricular cardiomyocyte. (Gene Ontology, GO_0060373)
Link: http://amigo.geneontology.org/amigo/term/GO:0060373
